Disease: myofascial pain syndrome
Species: Homo sapiens
Database: Alliance of Genome Resources disease annotations
Description: Muscular pain in numerous body regions that can be reproduced by pressure on TRIGGER POINTS, localized hardenings in skeletal muscle tissue. Pain is referred to a location distant from the trigger points. A prime example is the TEMPOROMANDIBULAR JOINT DYSFUNCTION SYNDROME.
Identifier: DOID:431
Synonyms: myofascial pain syndromes; Myofascial Trigger Point Pain
Parent terms: is a muscular disease; is a syndrome; is a myopathy
Evidence codes: IEA electronic annotation

Associated genes (4):
- FCGR3A (Fc gamma receptor IIIa): implicated via orthology, IEA based on Fcgr3a (Rno)
- FCGR3B (Fc gamma receptor IIIb): implicated via orthology, IEA based on Fcgr3a (Rno)
- NGF (nerve growth factor): marker via orthology, IEA based on Ngf (Rno)
- NTRK1 (neurotrophic receptor tyrosine kinase 1): implicated via orthology, IEA based on Ntrk1 (Rno)
